WP_RANKL_RANK_SIGNALING
Homo sapiens, MSigDB 2026.2.Hs, WikiPathways

RANKL RANK signaling

Exact source: WP2018

Members (50):
- AKT1 (AKT serine/threonine kinase 1)
- AKT2 (AKT serine/threonine kinase 2)
- CBL (Cbl proto-oncogene)
- CDC42 (cell division cycle 42)
- CHUK (component of inhibitor of nuclear factor kappa B kinase complex)
- FHL2 (four and a half LIM domains 2)
- FOS (Fos proto-oncogene, AP-1 transcription factor subunit)
- GAB2 (GRB2 associated binding protein 2)
- IKBKB (inhibitor of nuclear factor kappa B kinase subunit beta)
- IKBKG (inhibitor of nuclear factor kappa B kinase regulatory subunit gamma)
- JUN (Jun proto-oncogene, AP-1 transcription factor subunit)
- LYN (LYN proto-oncogene, Src family tyrosine kinase)
- MAP2K1 (mitogen-activated protein kinase kinase 1)
- MAP2K6 (mitogen-activated protein kinase kinase 6)
- MAP2K7 (mitogen-activated protein kinase kinase 7)
- MAP3K7 (mitogen-activated protein kinase kinase kinase 7)
- MAPK1 (mitogen-activated protein kinase 1)
- MAPK14 (mitogen-activated protein kinase 14)
- MAPK3 (mitogen-activated protein kinase 3)
- MAPK8 (mitogen-activated protein kinase 8)
- MAPK9 (mitogen-activated protein kinase 9)
- MITF (melanocyte inducing transcription factor)
- MTOR (mechanistic target of rapamycin kinase)
- NFATC1 (nuclear factor of activated T cells 1)
- NFKB1 (nuclear factor kappa B subunit 1)
- NFKB2 (nuclear factor kappa B subunit 2)
- NFKBIA (NFKB inhibitor alpha)
- PAPSS2 (3'-phosphoadenosine 5'-phosphosulfate synthase 2)
- PIK3R1 (phosphoinositide-3-kinase regulatory subunit 1)
- PIK3R2 (phosphoinositide-3-kinase regulatory subunit 2)
- PLCG1 (phospholipase C gamma 1)
- PTK2 (protein tyrosine kinase 2)
- RAC1 (Rac family small GTPase 1)
- RELA (RELA proto-oncogene, NF-kB subunit)
- RELB (RELB proto-oncogene, NF-kB subunit)
- SPI1 (Spi-1 proto-oncogene)
- SQSTM1 (sequestosome 1)
- SRC (SRC proto-oncogene, non-receptor tyrosine kinase)
- STAT1 (signal transducer and activator of transcription 1)
- SYK (spleen associated tyrosine kinase)
- TAB1 (TGF-beta activated kinase 1 (MAP3K7) binding protein 1)
- TAB2 (TGF-beta activated kinase 1 (MAP3K7) binding protein 2)
- TNFRSF11A (TNF receptor superfamily member 11a)
- TNFRSF11B (TNF receptor superfamily member 11b)
- TNFSF11 (TNF superfamily member 11)
- TRAF1 (TNF receptor associated factor 1)
- TRAF2 (TNF receptor associated factor 2)
- TRAF3 (TNF receptor associated factor 3)
- TRAF5 (TNF receptor associated factor 5)
- TRAF6 (TNF receptor associated factor 6)
